Organism: Homo sapiens
Source: Harmonizome dataset GeneSigDB Published Gene Signatures
Set type: PubMedID
Association: gene-PubMedID associations by PubMedID of publication reporting gene signature
Measurement: association by data aggregation

Genes (86):
GNA11 ECM1 NEDD4 HLA-DQB1 CD200 GNAI1 PIK3C2B TCF4 LDOC1 LIG4 MYO1B HNRNPH3 TCF7L2 ITGA6 MAGED1 FNBP1L FGFR1 RGL1 MYLK ARID5B CD27 NPY CD2AP IFI16 PRKCB
TSPAN7 SPTBN1 NT5E RBBP6 NPR1 CHTOP PTK2 CEP68 ZNF45 SMAD1 HBS1L ZNF273 TRIM38 ERG DDR1 AKAP12 MME MAN1A1 RNF167 ZNF254 HLA-DMB HLA-DMA SMG7 WFS1 LARGE1
PRKCH SPTAN1 CCND2 CD84 POU2AF1 ALOX5 CD22 DYRK3 HLA-F ZNF821 TERF2 SCHIP1 PARD3 CMTR1 MLXIP ITPR1 STAT5B ZNF423 FOXO1 EDEM1 LTB GAB1 SMARCA4 ID3 ZNF263
PSMB9 ITPR3 APP TCF3 GSAP DNTT E2F5 SPTA1 DBN1 WWP1 ZNF268

Gene list: 11731795-SuppTable1
Study: PMID:11731795
Link: http://genesigdb.org/genesigdb/signaturedetail.jsp?signatureId=11731795-SuppTable1
